response to blue light
Sus scrofa, Gene Ontology annotations

Any process that results in a change in state or activity of a cell or an organism (in terms of movement, secretion, enzyme production, gene expression, etc.) as a result of a blue light stimulus. Blue light is electromagnetic radiation with a wavelength of between 440 and 500nm.

Identifier: GO:0009637
Synonyms: blue light response; blue-light response; response to blue light stimulus
Parent terms: is a response to light stimulus
Aspect: biological process
Evidence codes: IEA electronic annotation; ISS sequence or structural similarity

Genes annotated directly (2):
- CPT1B (carnitine palmitoyltransferase 1B): involved in, IEA; ISS
- DCT (dopachrome tautomerase): involved in, ISS; IEA
